Relations of Homo sapiens AIF1 in curated interaction databases, through Pathway Commons

AIF1 interacts with ACTA1 (HPRD) [PMID 12714565]; CHCHD4 (IntAct) [PMID 26387864]; FGFR3 (IntAct) [PMID 32814053]; GSN (IntAct) [PMID 32814053]; HSFY1 (IntAct/BioGRID) [PMID 25036637]; HSFY2 (IntAct/BioGRID) [PMID 25036637]; HSPA5 (IntAct/BioGRID) [PMID 30021884]; KRT27 (BioGRID) [PMID 33961781]; LCP1 (HPRD) [PMID 14756805]; PHB1 (IntAct) [PMID 24380853]; RRP36 (BioGRID) [PMID 33961781]; SNIP1 (BioGRID) [PMID 33961781]; TGOLN2 (BioGRID) [PMID 35696571]; USP36 (BioGRID) [PMID 33961781]; WDR33 (BioGRID) [PMID 33961781]; YLPM1 (BioGRID) [PMID 33961781]; ZC3H4 (BioGRID) [PMID 33961781].